# cell-cell contact zone

Organism: Homo sapiens
Source: Harmonizome dataset COMPARTMENTS Curated Protein Localization Evidence Scores
Set type: cellular component
Association: protein-cellular component associations by integrating evidence from manual literature curation
Measurement: association by literature curation

Extended zone of intimate apposition between two cells containing one or more types of intercellular junctions, e.g., the intercalated disk of muscle. (Gene Ontology, GO_0044291)

Genes (51):
BAIAP2L2, JAM3, PGM5, CXADR, CTNNA3, TIAM1, NRAP, GJA1, GJA5, FGF13, AHNAK, DLG1, PAK1, JUP, SCN5A, GJC1, OBSL1, DSP, KCNA5, DSC2, ANK3, AKAP6, SCN1B, CTNNB1, ATP1B1,
PKP2, ANK2, VAMP5, SLC8A1, RANGRF, YWHAH, CDH2, SCN4B, MYH1, ANKRD23, SCN2A, SCN1A, ACTN1, XIRP1, KCNJ2, DES, CAMK2D, KCNJ11, CAPZB, TLN2, VCL, TJP1, PCDH9, ITGB1, CTNNA1,
SPTAN1
